Organism: Mus musculus
Source: Gene Ontology annotations
Aspect: molecular function
Evidence codes: IBA biological aspect of ancestor; IDA direct assay; IEA electronic annotation; ISO sequence orthology

Genes annotated directly (1):
- Carns1: enables, IDA PMID:20097752; IDA PMID:24891507; IEA; ISO; 2 more

GO term: carnosine synthase activity
Catalysis of the reaction: beta-alanine + L-histidine + ATP = carnosine + ADP + phosphate + H+.
Identifier: GO:0047730
Parent terms: is a acid-amino acid ligase activity
